# PRP4 (pre-mRNA processing factor kinase PRP4K)

Organism: Homo sapiens
Source: KEA3, The Kinase Library library
Content: substrates predicted from peptide-array kinase motifs

Predicted substrates (702):
ANKRD54, DRD4, CCM2, HOOK1, ZNF687, ITSN2, SMARCC2, PGR, TASOR2, PHLPP1, ESYT3, FOXD3, NDUFS5, IPPK, FZD6, RBMY1J, ARID5B, FES, ZFHX3, ASAP3, VIRMA, PLEKHA7, TMUB1, KANK3, CBX8,
TADA2B, CARMIL1, CITED2, LYSMD1, BRPF3, SIAH2, SF3B1, MAT2B, SIT1, HMBOX1, FILIP1L, TBC1D30, HOXD11, CDC25A, SNRPA, PRRT3, RUNX3, ZNF281, PKP4, PRR14, CBX6, CAPG, NCF1, NCKAP5L, MSH6,
PPP1R3F, TMEM79, PDZRN3, PLEKHG1, UNC45A, EPS8L2, AMMECR1L, HELZ, TPRG1L, TRPS1, MTMR4, SLX4, KRT8, HIC1, TAF1D, MAP2, LIMCH1, BIN1, RPTOR, USF2, MEFV, SHOX2, GAS2, FAM53B, MTA2,
DOK3, GARRE1, NFE2L2, LZTS2, ENDOV, RFX1, MICALL1, SHROOM1, RHBDF2, NECAB2, FOXE1, ARHGAP22, POLR2A, XRCC1, ANKRD34A, DLG2, HDAC5, NELFA, INPPL1, EP300, CPEB4, SAP30, GIGYF1, BCAS3, CNOT12,
EYA3, BAZ2B, HECA, CASP8AP2, WDR53, CHD1, CCDC88B, KCNA5, TANK, ZYX, CSTF2T, FADD, CLSPN, SRCAP, SIK1, NOP9, CTTNBP2NL, NBEA, PHF23, TM7SF3, MEF2D, ARHGAP23, CKAP2L, NCKAP5, L1CAM,
WTIP, AXIN1, PTGES2, ARHGEF5, NFATC3, TLE3, EPPK1, RSAD1, MED13, ZHX2, PROSER2, ASPSCR1, CEP170, PKN1, THOC2, MGRN1, ARHGAP45, CROCC, PRKAR2B, CHFR, MTUS2, BBX, AKAP11, UGDH, SMTNL2,
DISC1, ZXDC, ESCO2, RUNX2, MAP3K1, RECQL5, PLEKHN1, ANKRD17, LTN1, BIN2, APBB1, SLAIN2, CEP192, MAML3, RASIP1, MORC4, PRR12, SYNJ2, SEMA4C, CLASP1, AXIN2, PPP6R1, ULK1, CCDC86, BAP1,
ELK1, VAX2, PRKAA2, TNK2, BEND5, DLG5, NDUFV1, KCTD2, HYOU1, MAGI3, DDX20, WIPF2, CCDC9, CEP170B, HOXA4, RAD54L2, GULP1, ARID1B, FLNA, INPP5D, IL2RB, RALGAPB, JMY, CDC42EP1, HDAC4,
RERE, SAMD1, SP110, GPRIN1, EP400, PPP4R2, MASTL, AMOTL1, SETD1A, NUP153, CALD1, PRAG1, RAI1, RIPK3, RAD54L, PHF12, DTNBP1, FAM117B, EEF2K, FOXK2, RBMY1C, TBC1D4, HMX1, LMNB1, IL32,
MPLKIP, SAMD14, PAK6, SYNPO, KLF16, USP24, AGBL5, SENP3, SNRK, BICD2, SQSTM1, SH3BP4, POLR2B, BRSK1, KLRG2, INPP5J, SELENON, SMG5, MED1, CRY2, TCF4, HCFC1, MAP7D3, RIOK3, FRMD4A,
ZBTB44, PTPN11, WEE1, TMEM151A, TNS4, NFATC2, TFEB, SNTB1, PHIP, ARHGEF1, TJP3, FHL3, TOMM70, EFHD2, RUSC2, LSM11, IRF2BP1, RBMY1F, ARHGEF11, TMEM259, ARL6IP6, PHF21A, ZSCAN5A, RALY, H1-2,
SNX30, MSX2, DCLRE1C, PEAK1, JPH2, CCNE2, LIMK1, DAGLA, PITPNM1, BRF1, MRTFB, OSBPL5, DOP1B, FHIP1B, TNRC18, KCTD3, PAFAH1B1, MED13L, ESAM, RPA2, RNMT, MIS18BP1, PSD, BBC3, KMT2A,
MYCBP2, KMT2D, SLC35F6, AMER1, RBL2, TRIM56, SBF1, BLOC1S5, USP42, IQSEC2, ADD2, KCNMA1, PML, NF1, KDM5A, USP1, KANSL2, BRPF1, ARID1A, NHSL3, BSN, SPEN, EIF2AK4, SETD5, IWS1,
ARHGAP30, LMNB2, NSD1, RBBP8, ARHGAP4, FAM117A, NOSTRIN, FBXO4, CDK13, YAP1, TMC8, LIN54, ZC3H13, SGPP1, RELB, ZNF276, FMNL1, MYOF, SLF2, PLCG1, BAHD1, RPRD2, FGA, PIEZO1, CELF2,
CASKIN1, TMEM245, ZNF318, TBC1D10B, NEDD1, TEPSIN, FOXM1, NCOR2, FARP1, DGKQ, LRBA, MATK, NFIC, PASK, PCF11, DUT, ARID5A, MACF1, CCNI, SRRM3, LRPPRC, TAF4, TRIP10, BAHCC1, UBE2O,
DCAF6, VWA5B2, SIPA1L2, ATAD2B, TP53BP1, ITPKB, PCDHGC3, IRF2BP2, TNS2, RBMY1A1, FZD3, KIF20B, RREB1, TPRN, PPP1R13L, ZSWIM8, KDM2B, ATXN2L, BCL11A, MAP3K11, IRX5, YEATS2, GLCCI1, NUMBL, MSL1,
CC2D1A, ZBTB4, PLEKHG3, ARHGEF40, MUS81, ZDHHC5, RHOT2, FOXC1, APC, MYO18B, KIF13B, GAS2L1, RANBP3, CAMSAP2, BARX1, PRDM2, RRP8, BCL9, ATF2, COL14A1, ZFAT, GUCY1A2, LDB1, NOTCH3, KMT2B,
DUSP28, PTPN23, INAVA, GMIP, RTTN, MBD1, ESS2, ZBTB16, MGA, TACC1, PRKCE, SMARCAD1, MAPKBP1, SLC2A4RG, MYBL1, SPIRE2, PSD3, MAP3K3, DIDO1, SNTB2, MYCN, SF3B2, TCF3, FLVCR1, VPS13A,
PACS1, CAMSAP3, PTPRC, SIRT3, MEX3A, PSPC1, MAVS, MYPOP, MAP2K7, PTTG1, TMEM40, FANCE, RB1, OPLAH, EYA4, GCC2, YTHDC2, NFATC4, ERF, MYCT1, TBC1D1, CELF1, PBX2, XRN2, USP15,
TBC1D12, SNAI2, DVL3, ANKRD2, RELL1, SNAPIN, SRRM2, PRKAG2, PKP2, ZNF777, ZNHIT2, TFRC, CIITA, CLPTM1, PRPF6, TXLNB, FOXC2, BCL11B, PTTG2, MAP7D1, RUNX1, SENP5, C2CD3, SORBS3, ARHGEF18,
LRFN4, HECW1, OTUD7A, CDCA8, HOXA3, TRIM29, ACSL5, AUP1, SH3PXD2B, FBRSL1, GPATCH8, MYO9A, SLC5A5, PXN, MAST3, TSC1, CRAMP1, PPP1R16A, NPRL3, CCNL1, FOXJ3, BUB1, RBM20, SMARCA4, DEF6,
H1-3, PCLO, ABL2, UHRF1, WDR44, SHANK3, DCBLD1, UBN2, ERCC6, DNLZ, DHX9, CDR2L, RFX2, FOXA2, NSUN5, MAP1S, GTF2F1, DAXX, MEF2C, MDC1, MAP3K6, SYTL5, YIPF6, ZNF592, RIMBP2,
DNAAF2, TECPR2, POU3F2, TTN, CEP41, CACNA1H, KIFC1, WASHC2A, SEPTIN9, CCDC137, MYT1, AHNAK, SUPT5H, PAK4, SACK1H, PTPRK, TSC2, CDHR5, AP1M1, FMN2, CDAN1, ZFYVE28, ERICH1, ANKLE2, SZT2,
SND1, NOB1, SLCO2B1, LARP1, STAC2, BICD1, BDP1, PCNT, ZFP36L2, MZF1, KAT6B, AHDC1, MAP1B, L3MBTL3, MEF2A, FASTKD4, WIPF1, SAMD11, CDC5L, SPAG9, LARP4B, PEG10, LZTS3, BLTP1, SSH3,
KIFC3, ATF4, SRSF1, VASN, MAP1A, LMTK2, H1-4, FAM8A1, PDZD8, HNRNPH3, WNK1, EPN2, LRCH3, ARHGAP21, ATG2A, MYO19, TSC22D4, NEK9, CIC, KIAA1217, PRKDC, PWWP2B, DEAF1, SCLY, MPHOSPH6,
DBNL, MSL2, BNC2, SYNM, C2CD5, IFFO1, UBE2Q2, TSHZ1, TNRC6A, SAP30L, PTDSS2, STRN4, UVRAG, PRKAA1, ABL1, PRRC2A, MYO3B, NOS3, ZNF217, LPIN2, NAV1, DBF4, FBXO42, FOXK1, SYNPO2L,
NOL6, DOCK1, ZFPM1, ARHGAP31, NAA30, NHSL1, PSD4, PLEKHH1, SFPQ, SYDE1, MAPK8IP1, TRIO, OSR2, ATAD2, FNBP1, RABGAP1L, MYRF, FARP2, TNS1, NCOA1, CDC42EP4, TAOK2, RBMXL1, INO80B, SH3BP5L,
ZEB1, ANAPC1, UBE2Q1, WASHC2C, HEBP2, CEP135, CSNK2A1, PER1, MED12, APOBR, PROB1, GCC1, SOX13, KANK2, TEAD4, PERM1, PDLIM3, DMAP1, CLPX, CLCN7, PIP4P1, CHD3, MTCL1, HJURP, PIK3C2A,
GATAD2B, JCAD
